Organism: Homo sapiens
Source: GenCC gene-disease validity submissions

Genes (1):
- GNPTAB (N-acetylglucosamine-1-phosphate transferase subunits alpha and beta): definitive (autosomal recessive, Ambry Genetics); strong (autosomal recessive, Genomics England PanelApp); strong (autosomal recessive, Labcorp Genetics (formerly Invitae)) PMID:121350 PMID:251330; supportive (autosomal recessive, Orphanet) PMID:18425436

Disease: mucolipidosis type II
Identifier: MONDO:0009650
